Relations of Homo sapiens JPH1 in curated interaction databases, through Pathway Commons

JPH1 interacts with ADGRE5 (IntAct/BioGRID) [PMID 28514442, 33961781]; AQP6 (IntAct/BioGRID) [PMID 32296183]; ARF6 (BioGRID) [PMID 34079125]; ARHGAP12 (BioGRID) [PMID 33961781]; ARHGAP26 (IntAct/BioGRID) [PMID 28514442, 32203420, 33961781]; ARRB2 (IntAct/BioGRID) [PMID 28514442]; ATP13A3 (BioGRID) [PMID 33961781]; ATP1A1 (BioGRID) [PMID 33961781]; ATP2A1 (BioGRID) [PMID 34079125]; ATP6AP2 (IntAct/BioGRID) [PMID 26496610]; AVPR2 (BioGRID) [PMID 33961781]; B3GAT1 (BioGRID) [PMID 34079125]; B3GAT3 (BioGRID) [PMID 26186194]; BCAP31 (BioGRID) [PMID 34079125]; BET1 (IntAct/BioGRID) [PMID 29568061]; BRD1 (BioGRID) [PMID 31753913]; BRD3 (BioGRID) [PMID 31753913]; C11orf52 (BioGRID) [PMID 34079125]; CAMKV (IntAct/BioGRID) [PMID 28514442, 32707033, 33961781]; CANX (IntAct/BioGRID) [PMID 29568061]; CAV1 (BioGRID) [PMID 34079125]; CCDC47 (BioGRID) [PMID 35271311]; CCDC85A (BioGRID) [PMID 33961781]; CD6 (BioGRID) [PMID 33961781]; CDC42 (BioGRID) [PMID 31871319].
JPH1 interacts with CHRM3 (IntAct/BioGRID) [PMID 28514442]; CKAP4 (BioGRID) [PMID 34079125]; CLEC4D (BioGRID) [PMID 34709727]; CLEC4E (BioGRID) [PMID 34709727]; CLSTN1 (BioGRID) [PMID 33961781]; CLUAP1 (BioGRID) [PMID 29615496]; COP1 (IntAct/BioGRID) [PMID 28514442, 33961781]; CSF1R (IntAct/BioGRID) [PMID 35384245]; CUL9 (BioGRID) [PMID 33961781]; CXADR (BioGRID) [PMID 34079125]; CXCR4 (BioGRID) [PMID 33961781]; CYP2C9 (BioGRID) [PMID 34079125]; DDR2 (IntAct/BioGRID) [PMID 35384245]; DERL1 (BioGRID) [PMID 34079125]; DHFR2 (BioGRID) [PMID 34079125]; DNAJC1 (BioGRID) [PMID 33957083]; DNAJC16 (BioGRID) [PMID 33957083]; DNAJC25 (BioGRID) [PMID 33957083]; DNAJC5 (BioGRID) [PMID 33957083]; DNAJC5B (BioGRID) [PMID 33957083]; DPP4 (BioGRID) [PMID 34709727]; EBAG9 (BioGRID) [PMID 34079125]; EDA (BioGRID) [PMID 26186194]; EDDM3B (IntAct/BioGRID) [PMID 32296183]; EGFR (IntAct/BioGRID) [PMID 35384245].
JPH1 interacts with EIF2B5 (BioGRID) [PMID 33961781]; ELAVL1 (BioGRID) [PMID 19322201]; ELOVL5 (BioGRID) [PMID 34079125]; EMD (BioGRID) [PMID 34079125]; EMP1 (IntAct/BioGRID) [PMID 32296183]; EPB41L4A (BioGRID) [PMID 34079125]; EPHA1 (IntAct/BioGRID) [PMID 35384245]; EPHA2 (IntAct/BioGRID) [PMID 35384245]; EPHA3 (IntAct/BioGRID) [PMID 35384245]; EPHA6 (IntAct/BioGRID) [PMID 35384245]; EPHA8 (IntAct/BioGRID) [PMID 35384245]; ERBB3 (IntAct/BioGRID) [PMID 35384245]; ERGIC1 (BioGRID) [PMID 34079125]; ERGIC2 (BioGRID) [PMID 34079125]; ESR2 (BioGRID) [PMID 29509190]; EVC2 (IntAct/BioGRID) [PMID 26638075]; FGFR2 (IntAct/BioGRID) [PMID 35384245]; FGFR4 (IntAct/BioGRID) [PMID 35384245]; FHIP2B (IntAct) [PMID 34882091]; FKBP8 (BioGRID) [PMID 32877691]; FLOT1 (BioGRID) [PMID 34079125]; GBA1 (IntAct/BioGRID) [PMID 26496610]; GJA1 (BioGRID) [PMID 34079125]; GJD3 (BioGRID) [PMID 34079125]; GPR156 (IntAct/BioGRID) [PMID 28514442, 33961781].
JPH1 interacts with GPR161 (IntAct/BioGRID) [PMID 28514442]; GPR182 (BioGRID) [PMID 33961781]; GPR42 (IntAct/BioGRID) [PMID 32296183]; HOOK2 (IntAct) [PMID 34882091]; HRAS (IntAct) [PMID 30194290]; HSD17B11 (BioGRID) [PMID 34079125]; HSD3B7 (BioGRID) [PMID 34079125]; HTATIP2 (IntAct/BioGRID) [PMID 32296183]; IFT70A (IntAct/BioGRID) [PMID 28514442, 33961781]; INSR (IntAct/BioGRID) [PMID 35384245]; KCNH2 (BioGRID) [PMID 33961781]; KCNS3 (IntAct/BioGRID) [PMID 28514442]; KDF1 (BioGRID) [PMID 32239614]; KRAS (IntAct/BioGRID) [PMID 30194290, 30639242, 34079125]; KRBA1 (IntAct/BioGRID) [PMID 28514442]; LAMP1 (IntAct/BioGRID) [PMID 29568061, 34079125]; LAMP2 (BioGRID) [PMID 34079125]; LAMP3 (BioGRID) [PMID 34079125]; LAMTOR1 (BioGRID) [PMID 34079125]; LCK (BioGRID) [PMID 34079125]; LEPROTL1 (IntAct/BioGRID) [PMID 32296183]; LMAN1 (BioGRID) [PMID 34079125]; LMBR1L (BioGRID) [PMID 31073040]; LMNB1 (BioGRID) [PMID 34079125]; LNPK (BioGRID) [PMID 34079125].
JPH1 interacts with LRRC59 (BioGRID) [PMID 34079125]; LYN (BioGRID) [PMID 34079125]; MAGEA9 (BioGRID) [PMID 33961781]; MAGEA9B (BioGRID) [PMID 33961781]; MARCKS (BioGRID) [PMID 34079125]; MCC (BioGRID) [PMID 33961781]; MEOX2 (BioGRID) [PMID 32296183]; MIER2 (BioGRID) [PMID 26186194]; MUSK (IntAct/BioGRID) [PMID 35384245]; NAT8 (IntAct/BioGRID) [PMID 32296183]; NCL (IntAct/BioGRID) [PMID 30021884]; NEK4 (IntAct/BioGRID) [PMID 25798074]; NIPAL1 (BioGRID) [PMID 33961781]; NOL9 (IntAct/BioGRID) [PMID 28514442, 33961781]; NRAS (IntAct) [PMID 30194290]; NTRK2 (IntAct/BioGRID) [PMID 35384245]; NTRK3 (IntAct/BioGRID) [PMID 35384245]; NUP155 (BioGRID) [PMID 34079125]; OCLN (BioGRID) [PMID 34079125]; OTULINL (BioGRID) [PMID 31056421]; PANX1 (BioGRID) [PMID 34079125]; PDE3A (BioGRID) [PMID 33961781]; PDGFRA (IntAct/BioGRID) [PMID 35384245]; PLEKHA4 (BioGRID) [PMID 31091453]; PLK1 (IntAct/BioGRID) [PMID 32707033].
JPH1 interacts with PLP1 (IntAct/BioGRID) [PMID 32296183]; PRKACA (BioGRID) [PMID 33957083]; PTH2R (BioGRID) [PMID 33961781]; PTPN1 (BioGRID) [PMID 32877691]; PXMP2 (BioGRID) [PMID 34079125]; RAB11A (BioGRID) [PMID 34079125]; RAB2A (BioGRID) [PMID 34079125]; RAB35 (BioGRID) [PMID 34079125]; RAB3B (BioGRID) [PMID 34079125]; RAB4A (BioGRID) [PMID 34079125]; RAB5A (BioGRID) [PMID 34079125]; RAB5C (BioGRID) [PMID 34079125]; RAB7A (BioGRID) [PMID 34432599]; RAB9A (BioGRID) [PMID 34079125]; RAC1 (BioGRID) [PMID 31871319]; RAC2 (BioGRID) [PMID 31871319]; RAC3 (BioGRID) [PMID 31871319]; REEP5 (BioGRID) [PMID 34079125]; RETREG3 (IntAct/BioGRID) [PMID 26186194, 28514442]; RHBDD1 (BioGRID) [PMID 31177093]; RHBDF2 (BioGRID) [PMID 31177093]; RHEX (IntAct/BioGRID) [PMID 26186194, 28514442, 33961781]; RHOA (BioGRID) [PMID 31871319]; RHOB (BioGRID) [PMID 31871319, 34079125]; RHOC (BioGRID) [PMID 31871319].
JPH1 interacts with RHOD (BioGRID) [PMID 31871319]; RHOF (BioGRID) [PMID 31871319]; RHOG (BioGRID) [PMID 31871319]; RHOH (BioGRID) [PMID 31871319]; RHOJ (BioGRID) [PMID 31871319]; RHOQ (BioGRID) [PMID 31871319]; RHOT2 (BioGRID) [PMID 32877691]; RHOU (BioGRID) [PMID 31871319]; RHOV (BioGRID) [PMID 31871319]; RIPK4 (IntAct/BioGRID) [PMID 26972000]; RMDN3 (BioGRID) [PMID 32877691]; RND1 (BioGRID) [PMID 31871319]; RND2 (BioGRID) [PMID 31871319]; RND3 (BioGRID) [PMID 31871319]; RPN1 (BioGRID) [PMID 34079125]; RPN2 (BioGRID) [PMID 34079125]; RSPH1 (IntAct) [PMID 35914814]; RTN2 (IntAct/BioGRID) [PMID 26186194, 28514442, 33961781]; SCYL3 (BioGRID) [PMID 33961781]; SEC61B (BioGRID) [PMID 34079125]; SEC62 (BioGRID) [PMID 32788342, 34079125]; SEC63 (BioGRID) [PMID 33957083]; SKAP1 (IntAct/BioGRID) [PMID 26186194, 28514442]; SLC16A13 (IntAct/BioGRID) [PMID 32296183]; SLC25A46 (BioGRID) [PMID 32877691].
JPH1 interacts with SMAD3 (IntAct) [PMID 15527767]; SSR1 (BioGRID) [PMID 34079125]; ST14 (BioGRID) [PMID 33961781]; ST7 (BioGRID) [PMID 29395067]; STARD8 (IntAct/BioGRID) [PMID 32203420, 33961781]; STIM1 (BioGRID) [PMID 34079125]; STRIT1 (IntAct) [PMID 32296183]; STT3B (IntAct) [PMID 35384245]; STX4 (BioGRID) [PMID 34079125]; STX6 (BioGRID) [PMID 34079125]; STX7 (BioGRID) [PMID 34079125]; STYK1 (IntAct/BioGRID) [PMID 35384245]; SV2A (BioGRID) [PMID 33961781]; SYNE3 (BioGRID) [PMID 34079125]; SYVN1 (BioGRID) [PMID 31056421]; TAFA3 (IntAct/BioGRID) [PMID 28514442, 33961781]; TBC1D8 (BioGRID) [PMID 33961781]; TCTN2 (IntAct/BioGRID) [PMID 26638075]; TCTN3 (IntAct/BioGRID) [PMID 26638075]; TEX264 (BioGRID) [PMID 26186194]; TMED10 (BioGRID) [PMID 35271311]; TMEM120B (IntAct/BioGRID) [PMID 32296183]; TMEM17 (IntAct/BioGRID) [PMID 26638075]; TMEM216 (IntAct/BioGRID) [PMID 26638075]; TMEM65 (IntAct/BioGRID) [PMID 32296183].
JPH1 interacts with TMEM9 (BioGRID) [PMID 33961781]; TMEM9B (IntAct/BioGRID) [PMID 28514442, 33961781]; TMPO (BioGRID) [PMID 34079125]; TMPRSS11B (BioGRID) [PMID 34709727]; TMPRSS2 (BioGRID) [PMID 34709727]; TMPRSS4 (BioGRID) [PMID 34709727]; TMT1A (BioGRID) [PMID 34079125]; TNFRSF19 (IntAct/BioGRID) [PMID 28514442, 33961781]; TNFRSF1A (IntAct/BioGRID) [PMID 28514442, 33961781]; TNFSF18 (BioGRID) [PMID 33961781]; TP63 (BioGRID) [PMID 20308539]; TP73 (BioGRID) [PMID 20308539]; TRDN (IntAct/BioGRID) [PMID 28514442, 33961781]; TRIM25 (BioGRID) [PMID 29117863]; TTN (IntAct/BioGRID) [PMID 23414517]; TYRO3 (BioGRID) [PMID 35384245]; UACA (IntAct/BioGRID) [PMID 23414517]; VIRMA (BioGRID) [PMID 29507755]; WDR55 (IntAct/BioGRID) [PMID 28514442]; XRCC3 (IntAct/BioGRID) [PMID 26496610]; ZCCHC10 (BioGRID) [PMID 33961781]; ZFPL1 (BioGRID) [PMID 34079125]; ZMYND8 (BioGRID) [PMID 31753913]; ZNF460 (BioGRID) [PMID 33961781]; ZNF543 (BioGRID) [PMID 33961781].